renal urate salt excretion
Rattus norvegicus, Gene Ontology annotations

The elimination of urate salt or uric acid from peritubular capillaries (or surrounding hemolymph in invertebrates) into the renal tubules to be incorporated subsequently into the urine.

Identifier: GO:0097744
Parent terms: is a renal tubular secretion
Aspect: biological process
Evidence codes: IEA electronic annotation; IEP expression pattern; ISO sequence orthology

Genes annotated directly (4):
- Abcg2 (ATP binding cassette subfamily G member 2): acts upstream of or within, ISO | involved in, IEP PMID:28679589; IEA; ISO
- Abcg3l3 (ATP-binding cassette, subfamily G (WHITE), member 3-like 3): involved in, IEA
- Slc22a12 (solute carrier family 22 member 12): involved in, IEP PMID:28679589
- Umod (uromodulin): acts upstream of or within, ISO
